Organism: Saccharomyces cerevisiae S288C
Source: Gene Ontology annotations
Aspect: cellular component
Evidence codes: IBA biological aspect of ancestor; IPI physical interaction

Genes annotated directly (3):
- RAD6 (E2 ubiquitin-conjugating protein RAD6): part of, IPI PMID:18070918; IPI with UBR2 PMID:18070918
- UBR2 (putative ubiquitin-protein ligase UBR2): part of, IPI PMID:18070918; IPI with RAD6 PMID:18070918; IPI with MUB1 PMID:18070918
- MUB1 (MYND-type zinc finger protein MUB1): part of, IPI PMID:18070918; IPI with UBR2 PMID:18070918; IBA

GO term: MUB1-RAD6-UBR2 ubiquitin ligase complex
A ubiquitin ligase complex consisting of MUB1, RAD6 and UBR2 components. It ubiquitinates, and targets for destruction, the RPN4 transcription factor, which upregulates the proteasome genes. The binding of MUB1 may position the RPN4 ubiquitylation site proximal to the Ubiquitin-RAD6 thioester and allow the transfer of Ubiquitin from RAD6 to RPN4. One of its components, MUB1, is a short-lived protein ubiquitinated by the UBR2-RAD6 ubiquitin conjugating enzyme.
Identifier: GO:1990304
Parent terms: is a intracellular protein-containing complex; is a transferase complex
